Cataplexy
Homo sapiens, Human Phenotype Ontology gene annotations

A sudden and transient episode of bilateral loss of muscle tone, often triggered by emotions.

Identifier: HP:0002524
Parent terms: is a Abnormal central motor function

Genes with this phenotype in their diseases (12):
- CTSH (cathepsin H): Narcolepsy type 1 (ORPHA:2073, very frequent)
- DNMT1 (DNA methyltransferase 1): Autosomal dominant cerebellar ataxia-deafness-narcolepsy syndrome (ORPHA:314404, very frequent); autosomal dominant cerebellar ataxia, deafness and narcolepsy (OMIM:604121, 8/8)
- HCRT (hypocretin neuropeptide precursor): narcolepsy 1 (OMIM:161400, 39/40); Narcolepsy type 1 (ORPHA:2073, very frequent)
- HLA-DQB1 (major histocompatibility complex, class II, DQ beta 1): Narcolepsy type 1 (ORPHA:2073, very frequent)
- HLA-DRB1 (major histocompatibility complex, class II, DR beta 1): Narcolepsy type 1 (ORPHA:2073, very frequent)
- MOG (myelin oligodendrocyte glycoprotein): narcolepsy 7 (OMIM:614250, 6/6); Narcolepsy type 1 (ORPHA:2073, very frequent)
- NPC1 (NPC intracellular cholesterol transporter 1): Niemann-Pick disease, type C1 (OMIM:257220)
- NPC2 (NPC intracellular cholesterol transporter 2): Niemann-Pick disease, type C2 (OMIM:607625)
- P2RY11 (purinergic receptor P2Y11): Narcolepsy type 1 (ORPHA:2073, very frequent)
- TBCD (tubulin folding cofactor D): Early-onset progressive diffuse brain atrophy-microcephaly-muscle weakness-optic atrophy syndrome (ORPHA:496641, very rare); early-onset progressive diffuse brain atrophy-microcephaly-muscle weakness-optic atrophy syndrome (OMIM:617193, 1/8)
- TNFSF4 (TNF superfamily member 4): Narcolepsy type 1 (ORPHA:2073, very frequent)
- ZNF365 (zinc finger protein 365): Narcolepsy type 1 (ORPHA:2073, very frequent)
